Organism: Homo sapiens
Source: Enrichr library DepMap CRISPR GeneDependency CellLines 2023
Set type: genes whose CRISPR knockout reduces the fitness of a cancer cell line
Resource: https://depmap.org/

Genes (410):
NPB, VPS29, CTAGE9, OR2M7, SPTSSA, SHC1, TAF6L, RNF123, BRAT1, WASHC3, COMMD3, TNFSF10, CARM1, MCCD1, ABCD1, THAP5, MARCHF5, STAG2, UMPS, EMC6, MCMBP, LLPH, KIF2C, EGFR, CERS2,
MICOS10, WAC, MALL, PEX19, HAPSTR1, MRPS25, H2AC8, PDCD6, PRDM10, LAGE3, OR10A4, NASP, COIL, MBTD1, ADAT3, RAB7A, MRPS18B, PDCD5, TCERG1, PC, CNOT2, NFE2L3, ACD, KIAA1143, AGAP9,
APC, COG4, WDR4, SETDB2, FBXO11, LRRC37B, RPP25L, HNRNPA2B1, MLX, C9orf78, MED25, UFL1, OR2T27, HSF1, PSME3, OTUD5, ALG8, SIGLEC11, CHCHD3, MRPL16, CWF19L1, TMSB10, MED7, PEX26, POM121,
CXXC1, TUBE1, UNC50, TUBB4B, WASHC2C, RBM34, HSD17B12, KRT33A, HEATR3, TAF5L, ADRM1, TNNT2, CYB5B, DDX1, DDA1, HJV, TADA1, RIMBP3, WDR73, POT1, SLFNL1, G6PC1, CCDC22, NME2, SOWAHC,
PRRC2A, AQP12B, KMT2D, SETD1B, PNKP, TMEM167A, NAF1, NDE1, CCS, AIFM1, PIK3CA, XRCC1, LENG8, ZNF511, HUS1, HEMK2, MDM2, VPS9D1, OR2T2, MED24, ELOA, WNK4, MRPL28, KNTC1, SMARCA2,
TNS3, BRI3, HEXIM1, RNF168, STEEP1, GPAT2, TWF1, LARS2, PLG, FRG2C, COASY, RHOA, DICER1, TAPT1, HCFC1R1, HAP1, TEDC1, CXCL2, B4GALT3, ANKRD40, NCKAP1, CUL2, LIG1, FKBP1A, PEX13,
FARS2, EBI3, CAD, CACNB3, MZT2A, CCDC137, EMC1, PPP6R3, F11R, UBR5, OR1D5, POLR1G, STARD3, PARD6B, REV3L, WDR48, OR6C6, PEX10, MT1G, LENG1, ZNF593, STRIP1, LRRC37A2, PIGH, PRDX2,
ERBB3, DPM3, HNF1B, PEF1, DOLK, OR1E2, PTBP1, XRCC4, TRIM61, SCYL1, GET1, ARPC2, CNTNAP1, COG7, ARHGAP29, ARHGEF7, MIMS1, H2BC3, TFAP4, XRCC2, UBAP2L, GTSE1, BRAP, TAFAZZIN, EMC4,
FERMT2, SSBP3, TADA2B, H2AC7, RBM10, GOLGA6B, MIB1, DNAJC19, E2F3, KRTAP5-3, CCND3, ZWILCH, CNOT7, PPM1D, CCNC, PEX6, PEX2, PSMG1, RASA4, VPS26A, ZFP36L1, ARF1, FOXL2, USP17L13, MED19,
TMEM82, VAT1, KRTAP10-9, PKN2, KRTAP4-8, MRPS26, PRKRIP1, NCOA4, CAMLG, SFTA2, CHTOP, MRPS30, JUNB, CIP2A, RMND5A, SMPD4, RFK, FAF2, MBTPS2, METTL1, EPOP, SINHCAF, PPM1G, KRTAP5-1, RELA,
LHX1, MXRA7, IPPK, PLEKHM1, ANKRD49, AQP7, ZNF695, TSC2, ARPC5, THRAP3, MRPL12, SLC4A5, KDSR, CCDC74B, DROSHA, PAX8, MRPS6, BRCA2, SSR2, THOC6, TKT, RABL2A, FAM229A, PAGR1, TRIT1,
MT1HL1, EHMT2, GCN1, IFI35, CHTF18, POGZ, ZDHHC11, LCMT1, RNASEH2A, GNA13, CYP2A13, WAPL, CAND1, DAXX, PAGE2, BAD, FLII, ZNF638, MDM4, ARID4B, PTK2, RNASEH2C, SPATA31A7, SLC31A1, DIDO1,
CEP43, TEDC2, VPS52, DDN, TIPRL, MRPS35, HSPA14, HNRNPA1, CCDC12, ZNF91, CNTNAP3, MUC20, OR8A1, TMCO6, POLQ, NUTM2A, ZNF658, YTHDF2, UBA5, PXN, OST4, VEZT, ACOX1, USE1, POU2F1,
STN1, CTDNEP1, ZFAND5, SLMAP, DNAJB12, QRSL1, CSH2, ACSL3, NDUFA13, PGM3, UQCC3, ATP23, XCL1, TTC39C, ERBB2, OCLN, KIF18B, BLTP2, KRTAP4-3, TMEM41B, HSPA6, PRKCI, UFM1, CEP131, PPIH,
UBE2S, TACC3, NR2C2AP, ARL14EP, JMJD6, MRPS7, SSX3, SPRING1, TOB1, C17orf58, TAF1D, WASHC5, PEX1, PAXIP1, CA5A, AARSD1, CENPP, CTC1, GOLGA8R, SREBF2, CHTF8, TEN1, MED10, UXS1, CNN2,
TADA2A, LST1, MRE11, SLC33A1, RBM33, EP300, DYNLT3, TSC1, DPH1, BECN1, RSAD1, ARMC5, HSD17B4, PDCL, PARD3, PCNX3, CDK6, CR1L, GNAQ, COA3, UGP2, LRRC37A3, SUPT20H, DET1, IMPDH2,
AMY2A, IDH3A, SCAND1, WDTC1, DPY30, UGCG, GLRX3, TCF25, COG5, TRNP1

Set: JHOC-5
